GO term: positive regulation of acute inflammatory response to antigenic stimulus
Species: Rattus norvegicus
Database: Gene Ontology annotations
Description: Any process that activates or increases the frequency, rate, or extent of an acute inflammatory response to an antigenic stimulus.
Identifier: GO:0002866
Synonyms: up regulation of acute inflammatory response to antigenic stimulus; up-regulation of acute inflammatory response to antigenic stimulus; upregulation of acute inflammatory response to antigenic stimulus
Parent terms: is a positive regulation of acute inflammatory response; is a positive regulation of inflammatory response to antigenic stimulus; is a regulation of acute inflammatory response to antigenic stimulus
Regulates: positively regulates acute inflammatory response to antigenic stimulus
Child terms with annotated genes: positive regulation of hypersensitivity (12)
Aspect: biological process
Evidence codes: IMP mutant phenotype; ISO sequence orthology; ISS sequence or structural similarity

Genes annotated directly (2):
- Cnr1 (cannabinoid receptor 1): involved in, IMP PMID:19282305
- Park7 (Parkinsonism associated deglycase): involved in, ISS; ISO

Further genes annotated to more specific terms (12):
Btk C3 Ccr7 Fcer1a Fcer1g Fcgr1a Fcgr2a Igg-2a Igh-6 LOC134481532 RT1-A2 Zp3
